H3K4me2 B cell hg19
Homo sapiens, Enrichr library ENCODE Histone Modifications 2015

Set type: genes marked by a histone modification in a cell type, from ChIP-seq
Resource: http://genome.ucsc.edu/ENCODE/downloads.html

Genes (1999):
ZNF774, TAPBPL, LOC100129046, B9D1, SCARA3, CREG1, LNP1, KCNMA1, HP1BP3, TSR3, PPP1R3C, CERCAM, INTS12, NPAT, ITPKC, ESPL1, BTBD6, ZNF585B, CABYR, DPY30, WNT4, PDE8B, ZNF250, DHRS4L2, DAGLA,
LOC100506930, RTL5, MAP3K13, H3C13, ARMC3, IBTK, NMUR1, LOC100286938, PHYHD1, ABHD11, CNOT9, DMRT2, PMM1, MCM8, PRKAA2, LRRC28, DHFR2, LRFN2, RHBDF1, ZNF846, TAF6L, THAP12, CLTCL1, ANO5, ALDOC,
CCDC169, RABEPK, DIRC3, ERLIN1, LOC285547, APC2, PCDHGA1, N4BP1, LRIG1, PASK, SMYD4, LOC100499227, AFG2A, DGKI, SLC30A7, LOC100506385, PSMD13, VPS11, CD99L2, LINC01816, PRPF4, ZNF354B, HDAC11, MCM2, CDK2,
LACC1, NCAPG2, ZSCAN30, XRCC1, CACNA1D, MARCHF5, PGAP4, E2F6, SLC25A14, MIR1247, CD164L2, NHLRC1, KCNQ1OT1, NEURL1B, MOSPD2, PEX3, ELOVL3, LOC100507501, PARS2, OXCT2, VPS53, AMOTL2, TMTC4, ANKRD18DP, OLFM2,
TMEM150C, DNAJC6, YPEL2, GNAS, IRF6, PERP, WASHC2A, ANXA2, FBXL21P, TMEM176A, IFT52, TRPC4, NKD1, WDR73, GTF2E1, CKAP2L, FAM184B, RRP7BP, ARVCF, RIC8B, TMEM120B, PAK1IP1, SNORD68, CCR3, PREX2,
BRCA1, SP2, RTL10, DPH3, LMBRD2, GTPBP2, TUFM, FLJ35024, SIK1, ZNF582, LIMA1, FAT1, MEGF6, TRMT6, FBXL12, ACBD4, ANTKMT, NOCT, HES1, BMP8A, MRPL10, GLT8D2, LOC100507086, ITGA9, MCM10,
LOC100507043, WDR81, CFAP46, MPST, AURKB, KIAA0319L, CEACAM21, IRGQ, NUDT18, SLMAP, BARX1, FCRL4, TPR, IRAK2, LOC100132526, ENPP5, EREG, PKIG, MT3, SLC7A4, CX3CR1, CDC23, LRRC14, ADRA2A, HIGD2B,
DNAAF11, MMAA, CACHD1, DDX59, PTRHD1, SELENOO, TMPPE, PLXNA2, TMC4, SPATA7, PBK, BMS1P4, TDP1, TGFB1I1, VEZT, CNIH2, GNPTG, LOC100507053, MARK1, PLEKHM1P1, CAMK2N2, LOC728554, PRDM11, ZNF440, TIMP1,
PEX11A, ZNF285, LINC00324, COL7A1, SLC25A23, EIF3I, PARPBP, ZNF702P, USP2, EPHA1, TLE5, BLOC1S5-TXNDC5, GPS1, OXSM, SPRYD3, SEPTIN8, SLC18B1, ARG2, TTC27, PPARA, LRRC49, GTF2H3, NMB, MARK2P9, SPDYA,
FAM131C, EIF2S3, DAW1, SPATA4, ARHGAP23, MST1P2, NNAT, MMP16, ALKBH6, SLC7A7, SRP14, ASB13, COMMD10, TIGD7, DYSF, NEMP1, ARMC7, EEF1DP3, LOC202181, ABTB2, GPR84, SLC9A3-OT1, NPTX2, ZNF271P, CDKL5,
GRPR, JPH2, ERCC6, UBAP2L, PCDHGB5, DUSP23, MIPOL1, DNAAF4-CCPG1, PRKAB2, LOC100506874, FCER1G, CEMIP, TBL3, LOC100507589, TMEM184A, KCNE3, ZNF547, TXN2, PTGIR, ANKRD37, DACH2, LAD1, SEC24C, AREL1, LOC439949,
FAH, FGGY, CEP78, DHRS7B, SLFN12L, PEX11B, LOC100505894, TENT5B, IPO13, MNX1, SUV39H1, FAM90A1, PLK4, ALPL, RUNDC3B, PCDHGA7, SLFN12, LRRC40, FAM114A2, CCNE1, SLC40A1, POLR2J3, HDAC4, LOC92249, EIF2B1,
C11orf91, WFDC10A, UCHL5, TDRD10, TMCO1, GHRL, DKK2, CTDP1, SPP1, RAB36, CALR3, ECD, ALG12, ZMYND10, CCDC138, PHTF1, PYGO2, ZNG1E, ZNF658, C8orf48, MED25, ARX, GRIN1, SPIB, PLOD1,
KIAA1217, FREM3, CROCC, GFPT2, PCDHGB3, RPP40, MIR3154, TLCD2, GPR31, TCF15, RASGRF2, BCKDHB, DLGAP5, MIR9-2, LIN52, TLCD3A, BRIP1, ALOX5AP, RETSAT, WBP11, TARS1, RFK, PHKA2, SERHL, PLCE1,
NGDN, RMND5B, LOC391322, PMS1, SACK1H, GPRASP3, SCN1B, CSRP2, SLC60A1, SCRT2, MRPL45P2, ATP8B5P, PTGES, ZBBX, KCNJ11, KCTD13, CENPA, PDPR, TAF10, ZNF174, KBTBD3, DOCK9, GBP1P1, PSMC5, INAFM1,
USP49, PDZRN4, TOPBP1, TRAPPC11, GAMT, GPT2, ZNF214, GCM2, S100A9, GFRA3, CDIN1, MS4A7, ZNF7, LETM1, PRKCQ, SUV39H2, SRSF11, TYK2, SLC39A14, CFAP95, YES1, ZNF324B, ZNF432, ARHGAP12, HJURP,
EIF4ENIF1, FAM163A, FAM149A, PRKCZ, CAMTA2, SYP, MIRLET7I, CALML4, UNC13A, RBM42, ZNF566, SLC49A3, TMEM208, TMEM250, PACRGL, XAB2, SLA2, MANF, RAVER2, ISM2, ZNF10, ALDH3A2, ASAP3, KIAA1328, XRCC2,
TMC7, RASL11B, CEP295, APTX, GIPC1, SEMA3G, LOC100507055, TUBB4B, RAMP2, FAM241B, GAL3ST3, LOC100506585, ZCCHC18, BBS5, PCGF1, IFT172, TIPIN, FSD2, SLC38A10, EMP1, CEP131, OSBP2, PARD6B, NLRP14, GUSBP4,
CTNS, IFT56, RPL28, SGO1, PORCN, ARHGEF18, SEC22C, KLF11, ZNF528, LOC285375, ATRIP, FAM222A, KIAA1143, RPS25, KIAA1549, PRR5-ARHGAP8, PMFBP1, MRPS21, TLR8, STRA13, ARFGEF3, AHSA1, C1R, ADCY9, VPS35,
IL1R2, CEP72, VPS37A, ZNF470, ENHO, SKA1, GTF2IRD1, APOO, GAA, ZNF670-ZNF695, NKAPL, SLC22A15, NAA60, LOC440288, ZNF334, SPAG16, OLFML2A, ZNF527, HBA1, GABARAPL2, UQCRQ, MRPL2, TTK, TSC2, C5orf15,
HSD17B14, DNLZ, PRTFDC1, PALB2, SLC5A6, LTBP1, TSPAN6, FMO4, GEMIN8, LOC100129361, FLJ44511, DNAJC28, SFRP1, PPIL6, ARHGEF7, PHF7, TICRR, CXCL2, FAM153CP, CFAP68, GCAT, SIGLEC15, MRPL55, MAP4K3, ZNF677,
USP31, HS6ST3, C2CD2, DBT, C17orf100, C1GALT1C1, SNRNP40, PHF24, SLC7A2, BDKRB2, WWTR1-AS1, EBF1, PHF10, C8orf33, USP5, LOC643988, MRTFB, CFAP251, MRPS9, ST3GAL4, ISOC2, CSTPP1, CEP162, ARID3A, TUBB4A,
TGIF1, SPATA20, RGS22, PXYLP1, RUSC2, AOX1, HSPE1, DDX51, SMOC1, PIGX, SLC7A11, ANKRD34C, SPMIP4, NQO1, PCDH10, NEUROG1, ZBED3, KIF19, C1orf162, ZSCAN23, AASDH, SENP1, TEF, ZCCHC14, UGT3A2,
CHMP4C, MMP7, TEC, LOC401397, NHSL2, COPG1, CD1D, TTC3, SEC61A2, STIP1, MYBBP1A, EPG5, LMF1, ZNF239, GPATCH4, MAPK15, LTAP1, MIR3945, NEIL3, LOC100289341, C1orf74, SMC1B, MACROD2, KCNS3, CSPG4,
SH2B1, SAMD14, CMC1, ZNF568, HOATZ, RSPH4A, NXT1, RTTN, LMTK1, SPNS1, TRHDE, ASCC2, SHH, GLE1, LOC100631378, GLRA3, SLC16A12, HLF, TAX1BP3, PCDH18, LNX1, ATG10, CTDSP1, FAM124A, SULT1C4,
FEN1, NT5M, SLC35E4, ZNF519, ALG8, FARP1, ZNF260, ANO10, HEYL, NTF3, RAP2A, ID1, MTX3, PCDHGA6, PRR35, NRG4, GGH, FAIM2, TNFRSF11B, GADD45G, DYNLT3, C9orf163, POLR2J4, VGLL3, ANKEF1,
TTYH2, ITGAX, ZHX1-C8orf76, WWC1, ZNF286A, FADS6, NIPSNAP2, LRRC57, CLIP3, SNORA13, LRRC14B, TTC23L, GAPDH, HDGFL3, RAPGEF2, SNORA26, KIRREL2, LEPR, SDSL, THYN1, KRTCAP3, RNU6ATAC, SIX6, C12orf60, ARID4B,
TMEM44, ADAMTS6, UTP20, ZDHHC1, CRYGD, PGM5, DHRS4, TECPR2, BRD8, RASA4, RAB5B, CRABP2, CDC26, SLC26A6, ADAMDEC1, ESR2, MFSD2B, MTIF2, SBSPON, ORC4, ZNF579, MACF1, C12orf56, FGF19, THAP7-AS1,
DPP9, CENPH, ERICH3, PCYOX1, LOC100507462, SPATA24, RPS6KA6, PIPOX, DNAJC17, SSNA1, FRZB, UQCR11, MVD, GINS2, AMZ2P1, DSN1, TFPI, CD63, MCF2L, PCDHGA9, LOC100287559, RPA1, MAP3K10, PLA2G2D, RAP1GAP,
NIPAL1, ADAMTS7, SIMC1, FANCA, SPATA2, TM7SF3, CRLF2, GTSE1-DT, RAB39A, ERAL1, NGLY1, TRAF2, RIMKLA, LARP6, LOC439994, B3GALNT2, PLEKHH1, ADGRE3, PRSS21, CEP19, DSEL, DEDD, CCNI2, MKI67, TRPC2,
PKDCC, PCBP1, RAB19, ARHGAP10, ZNF232, LDHC, FLVCR2, CATSPERE, SH3BP4, CCDC169-SOHLH2, EHHADH, CENPP, RBP1, PRPF31, MAP4K1, TTBK1, DYNLT5, CFAP91, SUMO3, GREB1L, GYS1, L1TD1, DPY19L4, CATSPERZ, SETD3,
CCDC82, F5, SMARCD3, PGM5P2, UQCR10, TUBA1C, PHOSPHO2, TBX20, HNRNPA1L2, DDIT4L, ABCC3, CITED1, PTPN21, PREPL, ANKRD31, NTRK3, LOC100288974, FANK1, QTGAL, LOC389705, FAM229B, PRR14, IGFBP3, SLC2A4, INTS14,
VPS50, ZNF696, CEP104, ZNF114, CMPK2, UBE2D4, IFT38, LRRC70, SARS2, ZC2HC1A, CTH, RIMS1, LOC645166, ZFYVE9, PSME3, AVEN, AFDN-DT, CCNL2, GOPC, DYNC2H1, STRADA, PABPC1L, PSMA8, C1QTNF12, MIR34B,
DHRS4L1, ALG10B, CYP26A1, MFAP3, REM1, PRELID2, PCDHB14, RANBP1, CCDC121, TBC1D32, METTL18, MIR935, MKS1, ZNF248, GADL1, ZNHIT3, PROCR, ACACA, VSTM2L, ACOX1, CCDC124, ZNF514, NOP16, GOLPH3L, RAET1K,
LOC100506994, ASH1L, BAIAP2, TTLL12, RFC2, LRRC1, NPHP1, AOAH, SLC41A1, UNK, CASP8AP2, FOXRED2, LOC728752, SDHAP3, MPZL3, MIR620, ENAH, ADAT2, TBC1D8, HMSD, ADORA1, ZNF286B, ZNF813, MED31, DNAAF9,
AGRN, CFAP69, GDF10, BLM, NCMAP, RPL26L1, TSNARE1, FCSK, DEPDC1B, CCDC63, LOC100506368, RPUSD4, MED29, FAM81A, NDUFV3, ZNF564, NME5, SASH1, GNMT, RNF212, PTPDC1, BOLA3, AMIGO1, ZNF496, FMC1,
NATD1, DTD2, SRXN1, NHSL3, DDX12P, LOC401109, STK32C, GFRA2, UBXN10, TTL, DPY19L3, MT1L, ZNF561, LOC643037, CEBPG, DCBLD2, SOX11, HEBP2, TSPAN7, DOK7, RAD51AP2, PTPN5, IFT22, LOC100133612, ADAM32,
SERP2, MVK, DOCK7, ARMC6, SURF2, PARP16, DTWD1, POLR1C, FGF14-IT1, NUDT16L1, CELF5, EFCAB12, ST7-OT4, DOCK8-AS1, CDK11A, IL18, GOLGA2, TMTC2, CCR1, ATP6V1C2, UPF3A, SMIM26, PLCXD1, SEPTIN10, TMEM59,
LOC728084, SRP72, SLC66A3, TVP23B, SUN2, DYDC2, CCDC85C, CYB5D2, GCOM1, CINP, ADH5, N4BP2, LILRA1, DSCC1, PHOSPHO2-KLHL23, APIP, MIR4497, LPAR2, KIAA1958, BEAN1, CRYL1, ZNF559-ZNF177, KLHL32, SNAP25, LRRFIP2,
MVB12A, MMS19, DLG5, COG8, CD101, ANO7, SEMA3A, MIF4GD, DCTN5, TC2N, PIGA, ZNF783, LOC155060, CA12, BNC2, TMEM205, ZBTB49, TLDC2, ZNF843, FAM168A, CASS4, LOC100505715, COL6A1, PKDREJ, HSD52,
HARS2, COL5A1, TOP2A, ECI1, ENTPD3, CD52, CAMK1, STAMBP, SPC25, SLC19A3, ZNF837, NDUFAF1, MIR3184, MYO1D, BPNT1, IFIT1, CDYL2, PITPNB, BCRP2, ZNF670, CIB2, MANSC1, RBM18, ZNF195, PEX5L,
PFKM, ACP1, PWP1, H1-0, ARHGEF28, WARS2, LOC646762, CAMTA1, KDELR3, RNASEH1-DT, HSF1, TMEM35A, OSBPL5, KIFC3, LYAR, STX4, CFAP144, TRAPPC2B, RASGRP4, INTU, REEP3, KCNQ4, SOWAHC, PEAK3, SUSD1,
PRDX5, PPP1R1A, TMEM255B, H2BC11, INGX, TRIM2, NAT10, HEATR6, ZNF525, UBL7, ALG2, PMS2, UNC5A, NAALAD2, STX12, DMRT3, IFI27L2, LRGUK, ERN1, SCAND3, ZNF660, ATAD5, CEP57, AIFM1, ALKAL1,
TBC1D8B, CFAP44, PLCB1, C8orf58, LOC728024, C5orf22, STAC, RFWD3, ELAPOR2, SOBP, TGM2, TMEM272, CENPL, TINAGL1, PRKAG1, RPAP1, PEX7, ZNF420, RNF32-DT, CXCL3, SALL3, HCN3, ZNF572, ABCG2, ENPP1,
AMACR, ZNF763, DEPDC5, MYL9, OSR2, LIAT1, FOXQ1, ESRRA, HILPDA, KCNG3, EFCAB10, DFFB, IMPA2, SYNDIG1L, MLEC, URB1-DT, FAR1, SPMAP1, MIR3178, P4HB, TMEM67, SNORD27, SLF1, FAM3A, ELMOD3,
ANKIB1, CHRNA7, RBM24, PQBP1, LOC100131366, KIF20A, NEURL1, ZFP37, ZNF132, DHDH, RPF2, MYH14, ZNF594, PFN2, ARL6IP6, PON3, CDHR1, DHX35, CCRL2, TP53INP2, CD300LD, FANCD2, F2RL3, ZNF833P, XBP1,
SMIM13, ESYT1, IL7R, RNF25, SUSD4, PRAME, ZNF354C, ARFGEF1, MIR4787, RIBC2, SH3GL3, IGF2BP1, SLC33A2, ZNF225, HK3, HSF2BP, RTN4, AKTIP, MTERF2, MC4R, FAM120AOS, PKHD1L1, SBF2, BCAN, BBLN,
GPRIN1, WDR5, TRPV3, LOC100131655, ATXN7L2, AGBL4, TTC8, MTA3, ACOT12, RPP25, GTSE1, SPIRE1, ZNF630, SF3B2, TWSG1, TMEM54, DDX49, PLCL1, CEP89, SDF2, SSH2, MAPK8IP2, SPAG6, PTPN23, RTKN2,
LOC400604, POLR3F, YIPF1, SNORA50C, VSNL1, CHRDL1, ZFP69, NUF2, PCDHAC1, MIR1469, SAR1B, GPR83, DDX55, CNP, INTS4, SWI5, CDKL3, LOC283481, SECTM1, MROH8, MAP3K9, GAS7, HDHD2, LOC100270746, SNORD49B,
TRNAU1AP, PRP4K, ANKRD10, VIRMA, IKBKB, IL12A, ERG28, RNLS, GUCY1B2, NPAS3, ACVRL1, PRKACA, IDH3G, HARS1, ZNF57, ROMO1, GOLT1A, SHPRH, TFAM, TRMT13, EDC3, ARMH4, ERCC6L2-AS1, TTLL7, LOC729234,
ZNF883, SEC23A, ZFTA, GLOD4, PEX39, MAP1LC3B2, ECRG4, USP45, LRP12, FGFR2, OBI1, DET1, SLC35E2B, KANK1, CENPO, GTPBP10, UBE2C, CCNA1, LOC148189, GMPPB, ZNF367, RHOBTB1, CCDC57, UBL5, CXorf58,
SNORD58B, ONECUT1, RPS21, SLFN13, INO80, IRS4, DISP2, AVPI1, TEDC2, MS4A6A, ZNF346, LOC100506939, PCDHB7, TPGS2, ZSWIM2, PLEK2, RNGTT, LIPT2, MEF2B, RPP25L, GPR162, GRHL1, BLOC1S5, CFAP221, HMGCL,
TTC21B, MBOAT2, GAS2, FCHSD1, THBS2, LGI3, CTNNBIP1, CST6, FAHD2A, SLC25A19, LOC100131289, BPHL, ABHD1, FBXL19-AS1, TMEM45A, MRE11, DYNLT2, ZNRF3, BCAS3, CCNB2, LYZ, SPHK1, BBS4, ABR, TBX3,
MCTP2, MED1, MIR646HG, NCAPD3, GIMAP7, VCF1, TP63, RNF224, DDX11L2, SHROOM3, EGR1, MAF1, CNIH3, GPC4, RPS28, ZNF419, ZNF433, KCNS1, NDP, P2RY6, ARL6, TUBA8, CALB2, MCPH1, U2AF1,
PICK1, SIGLEC12, COPB1, FBF1, CORO2A, TOX4, ZFP41, IDH3B, AHCTF1, OR1F2P, FSD1, DBI, PI16, TMEM232, CABCOCO1, LETMD1, INPP4B, GATD1, PRKACB, FAM227B, KCNJ4, NOX5, EN2, DYNC2I1, LINC00114,
VMP1, RANGAP1, IFNA2, LOC729156, SIRAL1, ZSCAN12P1, PDCD1LG2, ANKRD39, C2CD4C, SPC24, ASAH2B, RING1, ADAM11, MRPS23, PTPRZ1, BRWD3, SDHD, RNF181, ABTB1, ZNF565, ZNG1C, APH1B, FAM120A2P, SCNN1G, TMEM128,
ERCC2, LOC441242, RER1, MRPS27, LOC284023, PSMG1, RRP9, PADI2, MTHFSD, POP4, HUNK, EPO, GUSBP5, ANKRD26, REV3L, GABBR2, CISD2, GLI4, PGCKA1, BABAM1, FBXO2, SPRY3, STK36, KCTD21, FAM171A1,
OSM, C20orf96, ZNF573, LOC728739, CNTNAP2, STIL, PEMT, B9D2, NDUFS7, GPC3, ADISSP, ZNF133, ADSS1, TMEM37, EFCAB7, CLP1, ZNF141, BMPR1B, DARS2, SMIM8, METTL27, RXRA, AP5S1, NFIX, SNRNP200,
NTMT1, NUP93, POU4F2, ZSCAN21, ANOS1, XK, MRPL24, MRPL28, GNL3, RASGRF1, NEMF, PPP2R3B, PYGB, LOC100506023, CCDC3, MYL6B, EMSY, TRPC1, SNX31, MRM3, ABHD12B, RAB28, ARL5B, PCNX2, MIS18A,
CAPN15, GALNT3, RAD1, B3GALT2, KANK2, C19orf73, LLGL2, E2F7, TUT1, LLPH, EOGT, ZNF571, CHERP, NUCB2, ZNF71, SLC17A5, EIF2S1, C2CD3, STAG3L4, ROPN1L, RNMT, REEP2, AK1, YIPF3, AXIN1,
PLS1, MYZAP, GMDS, SUB1, FUZ, LOC100127983, CDC6, SHISA5, LOC643770, ALDH1A3, EXOC3, HMGN2, PHOSPHO1, TMEM221, PLEKHG3, RHCG, CDK5RAP3, ASB7, PCDHB1, ZC3H12C, PCNT, EMC4, TASP1, PIK3CD-AS1, BIN2,
SLC44A3, URGCP, WNK4, SACK1F, CFAP43, PNO1, VRK2, TPRN, PTRH2, EVPLL, LRRC8E, VPS54, SNTA1, COPS6, NMNAT1, SVOP, WNT5A, ADAM23, MPP3, FHIP1B, MIR1470, SSBP1, CD28, ARL15, COX8A,
NEO1, LDLRAD3, CHMP1A, MBTD1, EXD3, SCD5, USP46, MAN1B1, TERT, HSD17B10, MIR3936HG, PCDHGB7, LYRM7, FUS, LOC643201, MT1F, COXFA4L3, MIR611, ENTPD7, LOC100129387, MIR1292, PDGFRB, RERG, UBXN8, ARSA,
PTPN18, SPESP1, NAP1L2, SUGP2, LARS2, COX15, ARHGEF10L, ATG9A, LINC00421, ZNF18, MLF1, PAX2, RAI2, TBC1D19, DLL3, PBX1, HS3ST4, MROCKI, ZNF142, ADGRG6, FCF1, ARHGAP22, DGAT2, USO1, FOXF2,
GRTP1, CEP43, ANKRD33, GAREM1, TMCO4, POP1, POMZP3, FIGNL1, TIMM10, ZNF302, ZNF77, RIMS3, COBL, MRPS11, KIAA0825, MRPL40, GPA33, LOC254128, FAF2, LOC401431, MIR9-3, LYRM9, MRPL9, GREM1, GXYLT2,
APEX2, LMAN2L, TMEM25, APOOL, ZNF165, UBE2D3, ZDHHC8BP, CCDC137, CHSY3, MT1X, WDR86, INTS4P1, PODXL, TMEM258, MOK, WDPCP, PITRM1, PCDHGB1, NFE2, LOC79015, CADM4, TRAIP, MDH1, SSH1, CARMIL1,
TSPAN2, LNPEP, NEK2, NFKBIB, DELE1, POLDIP2, NKX6-2, RASSF5, ARSJ, MRPL20, EEPD1, RBMS3, ZNF284, LOC730668, ZDHHC12, MYH10, MDH2, RAB15, PKN1, SHQ1, KIAA0319, QPCTL, GSTM5, LOC100268168, SYNPO2,
TMEM204, ITGAL, PDSS2, CTC1, DTX3, KNOP1, ODF2L, ZNF529, INTS15, AIG1, BCAM, LOC202781, SCRIB, ZNF613, LSR, PCED1A, ACO1, SMIM5, SEC22A, CTU1, IFT27, ZNF623, DUSP14, MIR3665, LOC440461,
SYN1, BCO2, PABPC3, SPICE1, RPS12, KIF15, ESRP1, GPRC5C, KCTD11, LOC644145, ANAPC2, RDH13, KCNT1, LAG3, RAB3IL1, PAK4, SPIRE2, HBM, ULBP3, POLR2K, FBXO25, LOC100505738, CDPF1, ECHDC3, CLYBL,
NIP7, SNRNP25, ESCO1, SPATA32, FAM216A, CFAP263, PPP1R42, TPGS1, HOXB13, CELF6, CDK11B, MSL3B, USE1, H2BC14, INKA2, RFX6, MYH11, FKRP, PDCL3, LOC643650, TTLL5, PBRM1, CCDC68, MSX2, CIT,
HSD11B2, DTL, CKAP2, FRMPD1, TMEM97, RWDD3, RNASEH1, MARCHF10, HAP1, SPIN3, PDCD6, KLRG1, DNAJC19, ZNF75A, TRPV4, RAB32, ABCA3, USP18, DESI1, STRIP2, CPLX3, ZNF20, FBXO32, FAM47E-STBD1, CCDC15,
RRN3P2, GAS1, ZNF229, LIG1, PNPLA3, GLUD2, ADGRV1, DUSP3, CFAP20DC, TPMT, SKP2, RAB1B, EFCAB6, CCDC136, KIF2C, NKX2-3, LOC100133957, ELOB, VASH1, RECQL, USP51, FADS2, ZNF785, VPS26C, DRC2,
DPY19L2P2, COPZ1, CACNA2D2, CDC20B, PIAS3, GLIPR1L1, BNIP3, TMTC3, RAD54B, PCNA-AS1, GJA4, ZNF438, LOC100287015, PPIL3, SVIL, HYKK, MATN3, NT5C1A, ZNF845, KIF17, SMAD6, CCDC181, ACTL6B, RRN3P3, VTRNA1-3,
ZFP30, CMAHP, PDAP1, NSUN5P2, RWDD4, SUPT3H, DMAP1, SOWAHB, LOC100302650, ANKRD20A5P, KLRF2, PLCD1, MAL, CIMIP2C, ZDHHC16, DNAJA3, C3orf80, PEX12, CLPTM1L, SIRT5, PLLP, KCTD5, LYPD5, LMLN, LCA5,
MFF, SLCO3A1, GSS, KATNB1, RNF32, SMIM10L2B, MEI1, STK11IP, MYRF, PPP1R2C, MTFR1, ZNF680, QSER1, GCN1, RLN1, ANKRD35, PRRG4, ING2, DHX57, RNF11, PAK6-AS1, MTG2, POFUT2, KANK3, AMBRA1,
CSTF2, DPEP3, SLC30A2, TAF2, SPEF2, FADS3, TMEM117, MCTP1, FBN2, KCNK5, PLXNB3, WASH2P, CC2D2A, HAS2, FN3K, LOC91149, MAU2, SHROOM2, POLR2J2, CHFR, ZNF784, HERC5, PXMP4, APOC1P1, DHODH,
HSPE1-MOB4, KHDRBS3, ZNF726, KCNN3, LOC648691, ST3GAL3, ALDH1A2, ZNF700, PHB1, GTF2F1, PLCB2, NECAP1, CNPY4, STEAP2, USP20, TMEM151B, EXOSC1, BSN, LOC100294362, TESK1, CCL5, ZNF76, EEF1AKMT2, GAN, SHC2,
SLC4A8, NFS1, ADARB2, ZSCAN1, LMOD1, CCDC34, OPLAH, POLR1H, UBE2Q2P2, SYT3, GUSBP1, TMEM234, ENDOV, APAF1, PUM2, SLC13A5, PGAP1, CMSS1, HSPG2, SCIN, VPS33A, SCUBE1, LOC100131320, HPS5, RBM7,
AIMP2, ATPAF2, ZDHHC3, TADA2A, PRSS23, SYCE2, H2BC8, YJU2, LINC01530, LOC375196, TTC38, DPYSL4, MIR922, SEH1L, USP43, CPED1, H2BC21, PDSS1, ARSK, NCK1, SYF2, KCNK13, CDK5RAP2, CEP41, PNMA8A,
ZSCAN12, SRM, DMXL2, KLC4, CLDN1, EBF3, OASL, PLPPR3, CCDC134, LY6S-AS1, EMID1, ZNF300, MIR4651, CXCR1, TSPAN4, TAGLN, ZNF444, DLAT, CBX2, CEP70, CDC25C, TAF9, PRDM1, KASH5
